Organism: Sus scrofa
Source: Gene Ontology annotations
Aspect: cellular component
Evidence codes: IBA biological aspect of ancestor; IEA electronic annotation; ISS sequence or structural similarity

Genes annotated directly (4):
- HTATSF1 (HIV-1 Tat specific factor 1): part of, IBA; IEA
- SF3B2 (splicing factor 3b subunit 2): part of, IBA; IEA
- SNRPD2 (small nuclear ribonucleoprotein D2 polypeptide): part of, ISS
- SNRPE (small nuclear ribonucleoprotein polypeptide E): part of, IEA; ISS

Genes annotated directly: part of, IEA (13):
- LOC100624586 (small nuclear ribonucleoprotein-associated protein B)
- SNRPG (small nuclear ribonucleoprotein polypeptide G)
- SNRPD1 (small nuclear ribonucleoprotein D1 polypeptide)
- SNRPA1 (small nuclear ribonucleoprotein polypeptide A')
- SF3B4 (splicing factor 3b subunit 4)
- SF3A3 (splicing factor 3a subunit 3)
- SF3B3 (splicing factor 3b subunit 3)
- SNRPF (small nuclear ribonucleoprotein polypeptide F)
- SF3B6 (splicing factor 3b subunit 6)
- SF3A2 (splicing factor 3a subunit 2)
- SF3A1 (splicing factor 3a subunit 1)
- PHF5A (PHD finger protein 5A)
- SF3B5 (splicing factor 3b subunit 5)

Genes annotated directly: part of, IBA (5):
- CWC25 (CWC25 spliceosome associated protein homolog)
- CWC22 (CWC22 spliceosome associated protein homolog)
- A0A287BM93
- MFAP1 (microfibril associated protein 1)
- BUD13 (BUD13 homolog)

Further genes annotated to more specific terms (72):
- LSM4 (LSM4 homolog, U6 small nuclear RNA and mRNA degradation associated)
- PPIL4 (peptidylprolyl isomerase like 4)
- DDX42 (DEAD-box helicase 42)
- LSM3 (LSM3 homolog, U6 small nuclear RNA and mRNA degradation associated)
- SNRPN (small nuclear ribonucleoprotein polypeptide N)
- PRPF4 (pre-mRNA splicing tri-snRNP complex factor PRPF4)
- PRPF19 (pre-mRNA processing factor 19)
- PPWD1 (peptidylprolyl isomerase domain and WD repeat containing 1)
- KIN (Kin17 DNA and RNA binding protein)
- DHX15 (DEAH-box helicase 15)
- DHX38 (DEAH-box helicase 38)
- U2AF2 (U2 small nuclear RNA auxiliary factor 2)
- LUC7L (LUC7 like)
- SMU1
- IK (IK cytokine)
- SART1 (spliceosome associated factor 1, recruiter of U4/U6.U5 tri-snRNP)
- ZMAT2 (zinc finger matrin-type 2)
- PRPF3 (pre-mRNA processing factor 3)
- BCAS2 (BCAS2 pre-mRNA processing factor)
- SRRM1 (serine and arginine repetitive matrix 1)
- PRPF8 (pre-mRNA processing factor 8)
- PRPF31 (pre-mRNA processing factor 31)
- GCFC2 (GC-rich sequence DNA-binding factor 2)
- LUC7L3 (LUC7 like 3 pre-mRNA splicing factor)
- FAM32A (family with sequence similarity 32 member A)
- WDR70 (WD repeat domain 70)
- SNRPD3 (small nuclear ribonucleoprotein D3 polypeptide)
- MAGOH (mago homolog, exon junction complex subunit)
- XAB2 (XPA binding protein 2)
- DHX16 (DEAH-box helicase 16)
- PPIL2 (peptidylprolyl isomerase like 2)
- EIF4A3 (eukaryotic translation initiation factor 4A3)
- SLU7 (SLU7 homolog, splicing factor)
- SNIP1 (Smad nuclear interacting protein 1)
- CRNKL1 (crooked neck pre-mRNA splicing factor 1)
- SRRM2 (serine/arginine repetitive matrix 2)
- PRPF6 (pre-mRNA processing factor 6)
- SNRNP40 (small nuclear ribonucleoprotein U5 subunit 40)
- RBM8A (RNA binding motif protein 8A)
- PRKRIP1 (PRKR interacting protein 1)
- SYF2 (SYF2 pre-mRNA splicing factor)
- YJU2 (YJU2 splicing factor homolog)
- PRPF18 (pre-mRNA processing factor 18)
- TXNL4A (thioredoxin like 4A)
- EFTUD2 (elongation factor Tu GTP binding domain containing 2)
- SF3B1 (splicing factor 3b subunit 1)
- LSM5 (LSM5 homolog, U6 small nuclear RNA and mRNA degradation associated)
- ISY1 (ISY1 spliceosome associated protein)
- LSM7 (LSM7 homolog, U6 small nuclear RNA and mRNA degradation associated)
- LUC7L2 (LUC7 like 2, pre-mRNA splicing factor)
- AQR
- CWC15 (CWC15 spliceosome associated protein homolog)
- LOC100739490 (pre-mRNA-splicing factor 38A)
- TFIP11 (tuftelin interacting protein 11)
- CWC27 (CWC27 spliceosome associated cyclophilin)
- CDC40 (cell division cycle 40)
- NKAP (NFKB activating protein)
- PRPF40B (pre-mRNA processing factor 40 homolog B)
- PPIL1 (peptidylprolyl isomerase like 1)
- SNRNP70 (small nuclear ribonucleoprotein U1 subunit 70)
- PRPF39 (pre-mRNA processing factor 39)
- CIRSR (corepressor of RBPJ and splicing regulator)
- A0A287BAW7
- LSM2 (LSM2 homolog, U6 small nuclear RNA and mRNA degradation associated)
- RBMX2 (RNA binding motif protein X-linked 2)
- A0A5G2QJP9
- SNRPC (small nuclear ribonucleoprotein polypeptide C)
- SNW1 (SNW domain containing 1)
- CACTIN (cactin, spliceosome C complex subunit)
- WBP4 (WW domain binding protein 4)
- CASC3 (CASC3 exon junction complex subunit)
- DHX8 (DEAH-box helicase 8)

GO term: U2-type spliceosomal complex
Any spliceosomal complex that forms during the splicing of a messenger RNA primary transcript to excise an intron that has canonical consensus sequences near the 5' and 3' ends.
Identifier: GO:0005684
Synonyms: major (U2-type) spliceosomal complex; major spliceosomal complex
Parent terms: is a spliceosomal complex
Child terms with annotated genes: commitment complex (5); U2-type prespliceosome (17); U2-type precatalytic spliceosome (40); U2-type catalytic step 1 spliceosome (55); U2-type catalytic step 2 spliceosome (33); U2-type post-mRNA release spliceosomal complex (3); U2-type post-spliceosomal complex (1)
